microRNA set: signal transduction
Species: Mus musculus
Database: miEAA, miRPathDB GO Biological process mature

microRNAs (8):
mmu-miR-1191b-3p mmu-miR-186-5p mmu-miR-1a-3p mmu-miR-206-3p mmu-miR-466b-5p mmu-miR-466c-5p mmu-miR-466o-5p mmu-miR-7650-3p
